Organism: Xenopus tropicalis
Source: Alliance of Genome Resources disease annotations
Evidence codes: IEA electronic annotation

Associated genes (28):
- ache (acetylcholinesterase (Cartwright blood group)): implicated via orthology, IEA based on ACHE (Hsa)
- agtr1 (angiotensin II receptor type 1): marker via orthology, IEA based on Agtr1a (Rno), Agtr1b (Rno)
- akt1 (AKT serine/threonine kinase 1): marker via orthology, IEA based on Akt1 (Rno)
- app (amyloid beta precursor protein): marker via orthology, IEA based on APP (Hsa), App (Rno)
- bace1 (beta-site APP-cleaving enzyme 1): implicated via orthology, IEA based on Bace1 (Rno)
- bax (BCL2-associated X protein): marker via orthology, IEA based on Bax (Rno)
- bcl2 (B-cell CLL/lymphoma 2): marker via orthology, IEA based on Bcl2 (Rno)
- bdnf (brain-derived neurotrophic factor): marker via orthology, IEA based on BDNF (Hsa), Bdnf (Rno)
- casp3.2 (caspase 3, gene 2): marker via orthology, IEA based on Casp3 (Rno)
- creb1 (cAMP responsive element binding protein 1): implicated via orthology, IEA based on Creb1 (Rno)
- gdnf (glial cell derived neurotrophic factor): marker via orthology, IEA based on GDNF (Hsa), Gdnf (Rno) | implicated via orthology, IEA based on Gdnf (Rno)
- hmgb1 (high mobility group box 1): marker via orthology, IEA based on Hmgb1 (Rno)
- htr1a (5-hydroxytryptamine (serotonin) receptor 1A, G protein-coupled): marker via orthology, IEA based on Htr1a (Rno)
- igf1 (insulin like growth factor 1): marker via orthology, IEA based on IGF1 (Hsa), Igf1 (Rno) | implicated via orthology, IEA based on Igf1 (Rno)
- il1b (interleukin 1 beta): implicated via orthology, IEA based on Il1b (Rno)
- il6 (interleukin 6): marker via orthology, IEA based on Il6 (Rno)
- ireb2 (iron responsive element binding protein 2): marker via orthology, IEA based on Ireb2 (Rno)
- LOC100485927 (toll-like receptor 2 type-2): marker via orthology, IEA based on Tlr2 (Rno)
- LOC105946938 (interleukin-1 beta-like): implicated via orthology, IEA based on Il1b (Rno)
- mapk1 (mitogen-activated protein kinase 1): implicated via orthology, IEA based on Mapk1 (Rno)
- ngf (nerve growth factor): marker via orthology, IEA based on NGF (Hsa), Ngf (Rno) | implicated via orthology, IEA based on NGF (Hsa)
- nr3c1 (nuclear receptor subfamily 3 group C member 1): implicated via orthology, IEA based on Nr3c1 (Rno)
- nr3c2 (nuclear receptor subfamily 3 group C member 2): implicated via orthology, IEA based on Nr3c2 (Rno)
- ntrk2 (neurotrophic receptor tyrosine kinase 2): marker via orthology, IEA based on Ntrk2 (Rno)
- pik3cb (phosphatidylinositol-4,5-bisphosphate 3-kinase catalytic subunit beta): marker via orthology, IEA based on Pik3cb (Rno)
- tlr2 (toll like receptor 2): marker via orthology, IEA based on Tlr2 (Rno)
- tnf (tumor necrosis factor): marker via orthology, IEA based on Tnf (Rno)
- tph2 (tryptophan hydroxylase 2): marker via orthology, IEA based on Tph2 (Rno)

Disease: subacute delirium
A disorder characterized by CONFUSION; inattentiveness; disorientation; ILLUSIONS; HALLUCINATIONS; agitation; and in some instances autonomic nervous system overactivity. It may result from toxic/metabolic conditions or structural brain lesions. (From Adams et al., Principles of Neurology, 6th ed, pp411-2)
Identifier: DOID:8645
Synonyms: delirium; Delirium of Mixed Origin; Mixed Origin Delirium; mixed origin deliriums; subacute deliriums
Parent terms: is a cognitive disorder; is a substance-induced psychosis; is a Confusion
